GO term: nickel cation transmembrane transporter activity
Species: Pseudomonas aeruginosa PAO1
Database: Gene Ontology annotations
Description: Enables the transfer of nickel (Ni) cations from one side of a membrane to the other.
Identifier: GO:0015099
Parent terms: is a transition metal ion transmembrane transporter activity
Aspect: molecular function
Evidence codes: IBA biological aspect of ancestor

Genes annotated directly (1):
- corA (magnesium/cobalt transporter): enables, IBA
